Organism: Caenorhabditis elegans
Source: Gene Ontology annotations
Aspect: biological process
Evidence codes: IBA biological aspect of ancestor

Genes annotated directly (1):
- hsb-1 (Heat shock factor-binding protein 1): involved in, IBA

GO term: cellular heat acclimation
Any process that increases heat tolerance of a cell in response to high temperatures.
Identifier: GO:0070370
Synonyms: cellular thermotolerance
Parent terms: is a heat acclimation; is a cellular response to heat
